# positive regulation of microtubule nucleation

Organism: Canis lupus familiaris
Source: Gene Ontology annotations
Aspect: biological process
Evidence codes: IEA electronic annotation; ISS sequence or structural similarity

Any process that increases the rate, frequency or extent of microtubule nucleation. Microtubule nucleation is the 'de novo' formation of a microtubule, in which tubulin heterodimers form metastable oligomeric aggregates, some of which go on to support formation of a complete microtubule. Microtubule nucleation usually occurs from a specific site within a cell.

Genes annotated directly (1):
- HSPA1A (heat shock protein 70): involved in, ISS

Genes annotated directly: involved in, IEA (5):
PDE4DIP, LOC475831, CKAP5, GIT1, DCTN1

Identifier: GO:0090063
Parent terms: is a regulation of microtubule nucleation; is a positive regulation of microtubule polymerization
Regulates: positively regulates microtubule nucleation
